Set: TG(24:1(15Z)/18:3(6Z,9Z,12Z)/20:4(5Z,8Z,11Z,14Z))
Species: Homo sapiens
Database: Harmonizome dataset HMDB Metabolites of Enzymes
Link: http://www.hmdb.ca/metabolites/HMDB52178
Set type: metabolite
Association: protein-metabolite associations by manual literature curation
Measurement: association by literature curation

Genes (34):
- APOA1 (apolipoprotein A1)
- APOA4 (apolipoprotein A4)
- APOA5 (apolipoprotein A5)
- APOB (apolipoprotein B)
- APOC3 (apolipoprotein C3)
- APOE (apolipoprotein E)
- CD36 (CD36 molecule (CD36 blood group))
- CEL (carboxyl ester lipase)
- CES1 (carboxylesterase 1)
- CETP (cholesteryl ester transfer protein)
- CPT1A (carnitine palmitoyltransferase 1A)
- CPT1B (carnitine palmitoyltransferase 1B)
- CPT2 (carnitine palmitoyltransferase 2)
- DGAT1 (diacylglycerol O-acyltransferase 1)
- DGAT2 (diacylglycerol O-acyltransferase 2)
- LIPA (lipase A, lysosomal acid type)
- LIPC (lipase C, hepatic type)
- LIPE (lipase E, hormone sensitive type)
- LIPF (lipase F, gastric type)
- LIPG (lipase G, endothelial type)
- LPL (lipoprotein lipase)
- MGLL (monoglyceride lipase)
- MOGAT1 (monoacylglycerol O-acyltransferase 1)
- MOGAT2 (monoacylglycerol O-acyltransferase 2)
- MOGAT3 (monoacylglycerol O-acyltransferase 3)
- MTTP (microsomal triglyceride transfer protein)
- P4HB (prolyl 4-hydroxylase subunit beta)
- PLB1 (phospholipase B1)
- PNLIP (pancreatic lipase)
- PNLIPRP1 (pancreatic lipase related protein 1)
- PNLIPRP2 (pancreatic lipase related protein 2 (gene/pseudogene))
- PNPLA3 (patatin like domain 3, 1-acylglycerol-3-phosphate O-acyltransferase)
- PNPLA4 (patatin like domain 4, phospholipase and triacylglycerol lipase)
- SLC27A1 (solute carrier family 27 member 1)
